Gene list: smad2
Organism: Homo sapiens
Source: Harmonizome dataset GeneRIF Biological Term Annotations
Set type: biological term
Association: gene-biological term associations from literature-supported statements describing functions of genes
Measurement: association by literature curation
SMAD family member 2. The protein encoded by this gene belongs to the SMAD, a family of proteins similar to the gene products of the Drosophila gene 'mothers against decapentaplegic' (Mad) and the C. elegans gene Sma. SMAD proteins are signal transducers and transcriptional modulators that mediate multiple signaling pathways. This protein mediates the signal of the transforming growth factor (TGF)-beta, and thus regulates multiple cellular processes, such as cell proliferation, apoptosis, and differentiation. This protein is recruited to the TGF-beta receptors through its interaction with the SMAD anchor for receptor activation (SARA) protein. In response to TGF-beta signal, this protein is phosphorylated by the TGF-beta receptors. The phosphorylation induces the dissociation of this protein with SARA and the association with the family member SMAD4. The association with SMAD4 is important for the translocation of this protein into the nucleus, where it binds to target promoters and forms a transcription repressor complex with other cofactors. This protein can also be phosphorylated by activin type 1 receptor kinase, and mediates the signal from the activin. Alternatively spliced transcript variants have been observed for this gene. [provided by RefSeq, May 2012] (NCBI Entrez Gene Database, 4087)

Genes (89):
MIR155, ACVR1C, HAS1, CDC25A, BMP6, NUP153, CYP19A1, PSMD9, VIM, CTDSPL, TP63, PML, CTDSP2, MAP3K7, MMP9, PTEN, TRAF6, SP1, MKNK1, SKI, ITGA2, PPM1A, CHUK, MMP2, MYC,
WWP2, CDKN1A, MIR148A, TGFBR1, AGTR2, MAPK14, ERBIN, NODAL, SMAD4, SMAD7, COL1A1, SERPINE1, PIAS1, ZFYVE16, JUN, NUP214, CDK2, IGFBP3, SKIL, SMAD1, TGFBR2, AGTR1, NEDD4L, SMAD3, DCN,
CTDSP1, CCN2, MAPK3, NCOA6, NFYC, MIR146A, OTUB1, MIR18B, MIR18A, SMAD2, TGFB2, PPP2R1B, ITGA6, FSHB, TGFB1, MAPK1, PPP2R1A, SMAD6, CRIPTO, ARAF, VEGFA, HGF, S100A4, ZNF580, SDC2,
NKX2-1, CDH1, AGT, HSPA4, WWP1, INHBA, LEMD3, CSMD1, IRF2BP1, ZFYVE9, TIMP3, ENG, RLN2, VPS39
